Organism: Mus musculus
Source: MSigDB 2026.2.Mm, BioCarta pathways

Members (10):
Arrb1, Gnas, Grk4, Prkacb, Prkar1a, Prkar1b, Prkar2a, Prkar2b, Prkca, Prkcb

Gene list: BIOCARTA_AGPCR_PATHWAY
Attenuation of GPCR Signaling. The G-protein coupled receptor (GPCR) family transduces extracellular signals across the plasma membrane, activating cellular responses through a variety of second messenger cascades. These receptors provide rapid responses to a variety of stimuli, and are often rapidly attenuated in their signaling. Failure to attenuate GPCR signaling can have dramatic consequences. One method to attenuate GPCR signaling is by removal of the stimulus from the extracellular fluid. At the synapse, removal of neurotransmitter or peptide signaling molecules is accomplished by either reuptake or degradation. Acetylcholine is removed from synapses through degradation by the enzyme acetylcholinesterase. Inhibition of acetylcholinesterase results in prolonged signaling at the neuromuscular junction, and uncontrollable spasms in humans caused by nerve gas or in insects by some insecticides. Inhibition of acetylcholinesterase is also used therapeutically to treat Alzheimer's disease, compensating for the loss of cholinergic neurons. Transporters for serotonin, dopamine, GABA and noradrenaline remove these neurotransmitters from the synapse to terminate signaling. Antidepressants such as Prozac inhibit reuptake of serotonin and many drugs of abuse such as cocaine act by blocking reuptake of dopamine or adrenaline. Reuptake not only terminates signaling, but can also conserve neurotransmitter through recycling back into the presynaptic cell. The next step in the attenuation of GPCR signaling is receptor desensitization, in which receptors are modified to no longer transduce a signal even if the stimulus is still present. Desensitization of GPCRs occurs through protein kinases that phosphorylate the GPCR to turn off signaling. Downstream protein kinases such as PKA and PKC turned on by GPCR signaling can phosphorylate the activated GPCR and other GPCRs to prevent further signaling. G-protein receptor kinases (GRKs) are a family of kinases that specifically phosphorylate only agonist-occupied GPCRs. GRKs attenuate GPCR signaling in concert with arrestins, proteins that bind GRK-phosphorylated GPCRs to disrupt interaction with G-protein and to terminate signaling. Reducing the number of receptor expressed on the cell surface can also attenuate receptor signaling. Many GPCRs are removed from the cell surface by receptor-mediated endocytosis when they are activated. Endocytosis of activated GPCRs appears to be stimulated by GRKs and arrestins. Once internalized, receptors can either be degraded in lysosomes or they can be recycled back to the cell surface.
